Organism: Homo sapiens
Source: Rat Genome Database disease ontology annotations
Evidence codes: IAGP association of genotype and phenotype

Genes annotated directly (1):
- H19 (H19 imprinted maternally expressed transcript): disease progression, IAGP PMID:34077009

Further genes annotated to more specific terms (69):
- ABCB1 (ATP binding cassette subfamily B member 1)
- ARID1A (AT-rich interaction domain 1A)
- ATM (ATM serine/threonine kinase)
- B2M (beta-2-microglobulin)
- BAX (BCL2 associated X, apoptosis regulator)
- BCL10 (BCL10 immune signaling adaptor)
- BRAF (B-Raf proto-oncogene, serine/threonine kinase)
- BRD9 (bromodomain containing 9)
- CARD11 (caspase recruitment domain family member 11)
- CCL20 (C-C motif chemokine ligand 20)
- CCL26 (C-C motif chemokine ligand 26)
- CCR4 (C-C motif chemokine receptor 4)
- CCR6 (C-C motif chemokine receptor 6)
- CD1D (CD1d molecule)
- CD274 (CD274 molecule)
- CD28 (CD28 molecule)
- CD58 (CD58 molecule)
- CDKN1B (cyclin dependent kinase inhibitor 1B)
- CDKN2A (cyclin dependent kinase inhibitor 2A)
- CDKN2B (cyclin dependent kinase inhibitor 2B)
- CFLAR (CASP8 and FADD like apoptosis regulator)
- CHD3 (chromodomain helicase DNA binding protein 3)
- CLU (clusterin)
- CREBBP (CREB binding lysine acetyltransferase)
- CTCF (CCCTC-binding factor)
- CTLA4 (cytotoxic T-lymphocyte associated protein 4)
- DNMT3A (DNA methyltransferase 3 alpha)
- FAS (Fas cell surface death receptor)
- FYN (FYN proto-oncogene, Src family tyrosine kinase)
- GPX3 (glutathione peroxidase 3)
- HAVCR2 (hepatitis A virus cellular receptor 2)
- HIF1A (hypoxia inducible factor 1 subunit alpha)
- HLA-DQB1 (major histocompatibility complex, class II, DQ beta 1)
- IDH2 (isocitrate dehydrogenase (NADP(+)) 2)
- IL18 (interleukin 18)
- IL2RG (interleukin 2 receptor subunit gamma)
- IL32 (interleukin 32)
- IL4 (interleukin 4)
- IRF4 (interferon regulatory factor 4)
- JAK3 (Janus kinase 3)
- KMT2C (lysine methyltransferase 2C)
- KMT2D (lysine methyltransferase 2D)
- MAPK1 (mitogen-activated protein kinase 1)
- MCL1 (MCL1 apoptosis regulator, BCL2 family member)
- MIR22 (microRNA 22)
- NECTIN2 (nectin cell adhesion molecule 2)
- NFKB2 (nuclear factor kappa B subunit 2)
- PLCG1 (phospholipase C gamma 1)
- PRDM1 (PR/SET domain 1)
- PRKCQ (protein kinase C theta)
- PRKG1 (protein kinase cGMP-dependent 1)
- PTEN (phosphatase and tensin homolog)
- RB1 (RB transcriptional corepressor 1)
- RC3H1 (ring finger and CCCH-type domains 1)
- RHOA (ras homolog family member A)
- RPS6KA1 (ribosomal protein S6 kinase A1)
- SMARCA4 (SWI/SNF related BAF chromatin remodeling complex subunit ATPase 4)
- SOD2 (superoxide dismutase 2)
- STAT3 (signal transducer and activator of transcription 3)
- STAT4 (signal transducer and activator of transcription 4)
- STAT5B (signal transducer and activator of transcription 5B)
- TERT (telomerase reverse transcriptase)
- TET2 (tet methylcytosine dioxygenase 2)
- TGFB1 (transforming growth factor beta 1)
- TNFAIP3 (TNF alpha induced protein 3)
- TNFRSF1B (TNF receptor superfamily member 1B)
- TNFSF8 (TNF superfamily member 8)
- TP53 (tumor protein p53)
- ZEB1 (zinc finger E-box binding homeobox 1)

Disease: mature T-cell and NK-cell lymphoma
A T-cell non-Hodgkin lymphoma that has material basis in mature T lymphocytes and natural killer cells.
Identifier: DOID:0050743
Synonyms: mature T-cell and natural killer cell lymphoma; NK-T cell lymphoma
Parent terms: is a T-cell non-Hodgkin lymphoma
Child terms with annotated genes: peripheral T-cell lymphoma (61); nasal type extranodal NK/T-cell lymphoma (9); hepatosplenic T-cell lymphoma (1)
